Organism: Mus musculus
Source: Enrichr library MGI Mammalian Phenotype 2017
Set type: genes associated with a phenotype

Genes (21):
Chrd, Efnb2, Eya1, Ift88, Kat7, Kdm6a, Tbx1, Med1, Phc1, Rasip1, Rere, Sema3d, Six1, Smad7, Tbx18, Tbx2, Tbx3, Tgfb2, Ttn, Wasf2, Wrn

Gene list: MP:0002925 abnormal cardiovascular development
